SSTR2
Homo sapiens, Harmonizome dataset Pathway Commons Protein-Protein Interactions

somatostatin receptor 2. Somatostatin acts at many sites to inhibit the release of many hormones and other secretory proteins. The biologic effects of somatostatin are probably mediated by a family of G protein-coupled receptors that are expressed in a tissue-specific manner. SSTR2 is a member of the superfamily of receptors having seven transmembrane segments and is expressed in highest levels in cerebrum and kidney. [provided by RefSeq, Jul 2008] (NCBI Entrez Gene Database, 6752)

Link: http://www.ncbi.nlm.nih.gov/gene/6752
Set type: interacting protein
Association: protein-protein associations from low-throughput or high-throughput protein-protein interaction data
Measurement: association by data aggregation

Genes (18):
APP, CORT, ELAVL1, GNA14, GNAI1, GRK1, GRK2, GRK3, GRK4, GRK5, GRK6, GRK7, PIK3R1, PTPN6, SHANK1, SHANK2, SST, SSTR3
